slow embryonic development WBPhenotype:0000042
Caenorhabditis elegans, WormEnrichr library Phenotypes WormBase 2018

Set type: genes associated with a phenotype

Genes (98):
- ama-1 (DNA-directed RNA polymerase II subunit RPB1)
- aos-1 (SUMO-activating enzyme subunit aos-1)
- btb-6 (BTB domain-containing protein)
- byn-1 (Cell adhesion protein byn-1)
- cacn-1 (Splicing factor Cactin)
- cdc-25.2 (M-phase inducer phosphatase;M-phase inducer phosphatase cdc-25.2)
- cdc-5L (Cell division cycle 5-like protein)
- cdc-73 (Cell division cycle protein 73)
- cdk-2 (Cyclin-dependent kinase 2;cyclin-dependent kinase)
- cdk-9 (putative cyclin-dependent kinase 9)
- ceh-32 (Homeobox protein ceh-32)
- clk-1 (NADPH-dependent 3-demethoxyubiquinone 3-hydroxylase, mitochondrial)
- clk-10
- clk-4
- clk-5
- clk-6
- clk-7
- clk-9
- cpsf-1 (Cleavage/polyadenylation specificity factor A subunit C-terminal domain-containing protein;putative cleavage and polyadenylation specificity factor subunit 1)
- cpsf-2 (putative cleavage and polyadenylation specificity factor subunit 2)
- cpsf-3 (Cleavage and polyadenylation specificity factor subunit 3)
- cyc-1 (Cytochrome c domain-containing protein)
- cye-1 (G1/S-specific cyclin-E)
- cyh-1 (Cyclin-H)
- cyl-1 (Cyclin L homolog cyl-1)
- dap-3 (Small ribosomal subunit protein mS29)
- dhfr-1 (Putative dihydrofolate reductase)
- dlc-1 (Dynein light chain 1, cytoplasmic)
- dnj-22 (J domain-containing protein)
- eat-3 (Dynamin-like GTPase OPA1, mitochondrial)
- eif-2alpha (Eukaryotic translation initiation factor 2 subunit 1)
- eif-2beta (Eukaryotic translation initiation factor 2 subunit 2)
- emb-5 (Suppressor of Ty 6 homolog)
- F33D11.10 (RNA helicase)
- F36A2.7 (Cytochrome c oxidase subunit 4)
- F43D9.8 (ncRNA)
- F58F12.1 (ATP synthase subunit delta, mitochondrial)
- fib-1 (rRNA 2'-O-methyltransferase fibrillarin)
- gad-1 (Gastrulation defective protein 1)
- gsy-1 (Glycogen)
- hmp-2 (Armadillo/beta-catenin-like repeat protein;Beta-catenin-like protein hmp-2)
- hsp-6 (Heat shock protein hsp-6)
- imb-3 (Importin N-terminal domain-containing protein)
- inf-1 (Eukaryotic initiation factor 4A)
- ints-11 (Integrator complex subunit 11)
- ints-9 (Beta-Casp domain-containing protein)
- isp-1 (Cytochrome b-c1 complex subunit Rieske, mitochondrial)
- mdt-26 (TFIIS N-terminal domain-containing protein)
- mev-1 (Succinate dehydrogenase cytochrome b560 subunit, mitochondrial)
- mex-5 (Zinc finger protein mex-5)
- mog-3 (Pre-mRNA-splicing factor CWC25 homolog)
- mrpl-15 (Large ribosomal subunit protein uL15m)
- mrpl-18 (Large ribosomal subunit protein uL18m)
- mrpl-9 (Large ribosomal subunit protein bL9m)
- ndua-13 (NADH dehydrogenase)
- ndub-10 (NADH dehydrogenase)
- nhr-6 (Nuclear hormone receptor family member nhr-6)
- nifk-1 (RRM domain-containing protein)
- nol-58 (Nop domain-containing protein)
- nsun-1 (26S rRNA (cytosine-C(5))-methyltransferase nsun-1)
- nud-1 (Nuclear migration protein nudC)
- pabp-2 (RRM domain-containing protein)
- pcn-1 (Proliferating cell nuclear antigen)
- pfs-2 (pre-mRNA 3' end processing protein pfs-2)
- phb-1 (Mitochondrial prohibitin complex protein 1)
- phf-5 (PHD finger-like domain-containing protein 5A)
- pole-2 (putative DNA polymerase epsilon subunit 2)
- pole-3 (DNA polymerase epsilon subunit 3)
- pri-1 (DNA primase small subunit)
- prp-19 (Pre-mRNA-processing factor 19)
- prp-31 (U4/U6 small nuclear ribonucleoprotein Prp31)
- prp-38 (Pre-mRNA-splicing factor 38)
- pst-1 (Adenosine 3'-phospho 5'-phosphosulfate transporter 1)
- rars-1 (putative arginine--tRNA ligase, cytoplasmic)
- rba-1 (putative histone-binding protein rba-1)
- repo-1 (Splicing factor 3A subunit 2)
- rnf-113 (putative E3 ubiquitin-protein ligase rnf113)
- rnp-7 (U1 small nuclear ribonucleoprotein 70 kDa)
- rpb-3 (DNA-directed RNA polymerase RpoA/D/Rpb3-type domain-containing protein)
- rpn-5 (PCI domain-containing protein)
- rps-10 (Plectin/eS10 N-terminal domain-containing protein)
- rrsr-1 (Ribosome biogenesis regulatory protein homolog)
- sdha-2 (Succinate dehydrogenase)
- sip-1 (Stress-induced protein 1)
- snr-3 (Sm domain-containing protein;putative small nuclear ribonucleoprotein Sm D1)
- spt-16 (FACT complex subunit spt-16)
- stip-1 (Septin and tuftelin-interacting protein 1 homolog;Tuftelin interacting protein N-terminal domain-containing protein)
- syf-1 (Pre-mRNA-splicing factor SYF1)
- syf-2 (Pre-mRNA-splicing factor syf-2)
- T26A8.4 (C3H1-type domain-containing protein)
- taf-1 (Bromo domain-containing protein;Transcription initiation factor TFIID subunit 1)
- taf-4 (Transcription initiation factor TFIID subunit 4)
- timm-17B.1 (putative mitochondrial import inner membrane translocase subunit tim-17B.1)
- tpk-1 (thiamine pyrophosphokinase 1)
- ucr-2.3 (Peptidase M16 N-terminal domain-containing protein)
- wdr-12 (Ribosome biogenesis protein WDR12 homolog)
- wdr-20 (WD repeat-containing protein 20 homolog;WD_REPEATS_REGION domain-containing protein)
- ZC434.4 (Ribosomal RNA-processing protein 7 homolog)
